co-transcriptional gene silencing by RNA interference machinery
Schizosaccharomyces pombe, Gene Ontology annotations

A process in which the RNAi machinery mediates the degradation of nascent transcripts in association with chromatin.

Identifier: GO:0033562
Synonyms: co-transcriptional gene silencing by small RNA; RNAi-mediated CTGS; small RNA-mediated cotranscriptional gene silencing
Parent terms: is a regulatory ncRNA-mediated gene silencing
Aspect: biological process
Evidence codes: IMP mutant phenotype

Genes annotated directly (5):
- ago1 (argonaute): involved in, IMP PMID:17512405; IMP PMID:22431512
- clr4 (histone lysine H3-K9 methyltransferase (Suv39) Clr4): involved in, IMP PMID:17512405
- dcr1 (dicer): involved in, IMP PMID:17512405; IMP PMID:21151114; IMP PMID:22431512; IMP (has input hsp104) PMID:25543137
- rdp1 (RNA-directed RNA polymerase (RDRC) Rdp1): involved in, IMP PMID:21151114; IMP PMID:22431512
- swi6 (heterochromatin (HP1) family chromodomain protein Swi6): involved in, IMP PMID:17512405
